# TBX18 (T-box transcription factor 18)

Organism: Homo sapiens
Source: ChEA3 tissue library, pancreas
Content: genes co-expressed with the factor in samples of this tissue

Co-expressed genes (300):
FOXC2 NETO2 IL31RA PTPN14 RP11-146E13.5 OOEP HTR1B KCNQ5 UBASH3B STAC ARSJ TBX1 DDX43 E2F7 SLC35F2 FHL2 AKT2 HOXC10 HMX3 CD109 DPY19L1 HOXC13 ARHGAP11A HMX2 SP9
ARHGAP29 GLIS1 SUPT5H SNX18P7 ZNHIT6 RUMY2 MED29 PRC1 DDIAS KIF23 TMEM156 PAF1 NXN HAUS6P3 TSPAN5 BASP1 DNMBP FOXO1B YAP1 SATB2 RP11-501C14.7 BUB1B TRIM6 TIMM50 ATP8B3
ABCC1 ESX1 RP11-495P10.9 CEND1 BARX1 TPX2 MELK PSMC4 PRAME PAX9 RACGAP1 RUMY1 CEP55 GALNT7 CARD18 SMAD3 KIF11 PITX3 FBL TCAM1P RPS6P8 PRKCA CRIM1 KNL1 RP11-126O22.1
CCN1 H3P4 KLHL5 RRM1 FANCI HHIPL2 B4GALNT1 ANLN HTR7 ERLIN1 SAMD4B KIF4A PRR35 VAX1 STEAP1B KPNB1 STC2 DEPDC1 FZD9 MICB HOXC12 HOXC11 FLVCR2 FSCN1 CGAS
KCNJ5-AS1 GAS2L3 KHSRPP1 RUMY4 CYB5R2 DRAP1 AFAP1L2 TMEM278 DPY19L2P1 CENPI ZNF804A FOXD3 RGS20 NCAPD3 SLC10A4 EIF3EP1 INHBB ITPRIP EGFR HOXB7 CBL OTUB2 MMP17 LRFN1 RP11-250H24.2
CDCA5 G6PD ARHGAP19 FBXO27 TOX2 CTB-14A14.2 CIP2A TRIM59 INPP5A NCAPG2 NF2 ZNF878 RRM2 POFUT1 SLC6A15 RP11-126O22.9 MYBL1 RP11-126O22.11 CHEK1 RPS16 DLL3 EPDR1 FASN NEMP1 RP11-126O22.2
SPAG5 SPDL1 PXN KIF25 DLX2 WBP1L FHOD3 LA16C-60H5.7 RP11-71B7.1 FBXO17 POLR1E AKAP12 FAM43A RP11-126O22.8 SEC23IP RP11-561N12.5 CCNJL HOXD11 MAP3K10 TMPO ANKRD63 RP1-302G2.5 CBX3 PLEKHG2 FIGNL1
RTKN2 ITPRIPL1 CCNP UBE2S RBM24 HAPLN3 MFGE8 STIL BUB1 PLK4 ELOVL2 GNA12 ZNF780B RP11-126O22.10 GINS1 GALNT2 EID2 ITGB5 WWTR1 FOXD1 FAM43B TRPV2 CIT HJURP PAX2
SBK3 HAS3 U2AF2 MRGBP ADORA2B ADAMTS3 CIMAP1D CTPS1 P3H2 SPMAP2 NRIP3 RP11-126O22.7 AVPR2 MCM8 RP11-125H8.1 TWNK TNNT1 CDCA7L ACP7 EIF4G1 SGO2 CENPH BTG4 MID1 HERC4
MYOF AFAP1 THSD4 MCOLN2 C11orf68 KIF2C TMEM123 OR2AG2 HSF2BP DLX3 NTN3 SEPTIN9 BIRC5 POGLUT3 SEC14L1 USP32P3 CRYBG1 RP11-564D11.3 AXL EPB41L2 ERCC6L BUB3 LRRC8C BLM CEP85
ECT2 HPCAL1 CHST3 FAT4 ZWILCH C1QTNF12 CAV2 RP11-55J15.2 MT1L CYP27B1 RP11-686D22.3 CDK1 RAB34 RP11-126O22.6 IL18 PHLDA2 HNRNPF AC013461.1 B3GAT3P1 ZWINT CDC7 SNX18P23 AHNAK ASXL1 SLFNL1
TRIM28 NIPA1 FOXK2 GATA2 EIF5A2 HLTF SMIM45 MTHFD1L SEPTIN10 BFAR CDCA8 PRR11 PABIR2 SLC16A3 CYP26C1 NFKBIB AC114776.1 DEPDC1B SCD KIF24 PPP1R14A RP11-126O22.5 PDGFB GRHPR GRK1
